Organism: Mus musculus
Source: Enrichr library MGI Mammalian Phenotype Level 4 2024
Set type: genes associated with a phenotype
Resource: http://www.informatics.jax.org/

Genes (17):
S1pr3 Lipa Cebpb Birc3 Sphk1 Ryr2 Tlr4 Ikzf1 Smad3 F2r Il2 Ppp2r5a Cyp19a1 Il6st Ifng Rnf128 Prkdc

Gene set: Enlarged Mesenteric Lymph Nodes MP:0008466
